Set: MSH3
Species: Homo sapiens
Database: Harmonizome dataset MSigDB Cancer Gene Co-expression Modules
Description: mutS homolog 3. The protein encoded by this gene forms a heterodimer with MSH2 to form MutS beta, part of the post-replicative DNA mismatch repair system. MutS beta initiates mismatch repair by binding to a mismatch and then forming a complex with MutL alpha heterodimer. This gene contains a polymorphic 9 bp tandem repeat sequence in the first exon. The repeat is present 6 times in the reference genome sequence and 3-7 repeats have been reported. Defects in this gene are a cause of susceptibility to endometrial cancer. [provided by RefSeq, Mar 2011] (NCBI Entrez Gene Database, 4437)
Link: http://www.broadinstitute.org/gsea/msigdb/cards/MORF_MSH3
Set type: co-expressed gene
Association: gene-gene associations by co-expression of genes across collections of microarray samples
Measurement: gene expression by microarray or RNA-seq

Genes (245):
CYP11A1, IL16, PTEN, ZNF33B, CTRL, ABCC8, POU6F1, KHK, GLE1, SPAG11B, ARL3, GPATCH8, ZNF592, RXRG, COQ7, KLHDC10, SIM2, BMP10, PPP1R12B, PIGF, CYP2E1, PGM3, CPEB3, NFX1, HIC2,
TTLL5, ATP8B1, FOXD1, POU6F2, NFAT5, RUNX1, GPR18, CEP162, TNIK, SULT4A1, HTR7, SPA17, KRR1, NPFF, UBE4B, NR2C1, RNF14, DOCK1, AOC4P, PAX9, GNA11, NR1I2, SCAMP1, DMPK, SLC16A5,
GNPAT, SYNJ2, SLC4A3, BARX2, MSH3, SLC18A1, OPLAH, NTNG2, SMG1, PHF10, SLC2A1, GRIP2, AMFR, PITPNA, PAX7, CDYL, SPAST, AMMECR1, BRCA1, GRIK5, BPHL, HTR1E, SYT5, KRT33A, MON2,
FRY, CLPX, LEPROTL1, ERC1, FOSL1, TBX19, PIK3C2A, JADE3, IL13, P2RY10, TSSK2, ELAVL2, PIAS2, TFDP2, TAF2, SURF2, BRWD1, FSHR, PPP1R1A, RAP1A, GTSE1, YAF2, MC5R, COL19A1, GPR15,
ABCB9, FIG4, IRF2, NOS2, DKK4, BNIP1, ZBTB40, PRKACA, CACNB1, NKRF, KAZN, AQP7, ATP6V0A2, CNKSR1, OR2B6, ZNF133, JRK, SMYD5, MDM2, NMT1, EXTL3, C1orf216, LY9, TANC2, PIK3CB,
ADCY3, ATXN3, RUNX2, FPR2, CASP10, COLQ, COX6A2, TMEM11, ZNF157, DGCR5, ZBTB22, ABO, HCRT, RAD51D, LPGAT1, GJB5, TAF5L, DIMT1, CPB2, IFT27, INPP5E, SLC17A3, TRIM24, CPZ, PPP1R3D,
SLC33A1, SULT2B1, CRHR1, EP400, CAMK4, PHLDB1, NF1, USP20, CFH, MUC8, FGF18, FNTB, MLLT10, DPT, NRP2, TMEM184B, ZNF266, EPHB2, ZNF500, FAM153B, ATP6V1B1, KRT86, HOXA11, DNAJC16, ZBTB14,
IQCK, POLR2K, ARHGAP12, PVR, POLA1, HNF1A, FRYL, SPRED2, WBP4, NFYB, ESR1, KLRC4, NXPE3, COLGALT2, CHD9, ATF2, ATRX, ZNF134, HABP4, RREB1, PRIM2, RPS6KA5, ITIH3, GPR19, LTBP4,
CPSF4, KIAA0586, PCF11, IGKV7-3, AMOT, CELA2B, KLHL18, AQP5, POP4, MFN1, FUT6, PPP2R5B, CDC73, CCNF, ERCC4, SUPT3H, CLOCK, REV3L, SERPINA4, TTI1, DRC3, CAMK2G, HSPA13, NRTN, MSL3,
IKBKE, KRT2, POFUT2, USP46, PPP5C, PLEKHB1, HOXD4, ZSCAN26, AFF2, PSMF1, TBC1D22A, SLC22A6, GNG4, ABCB10, MAGEA9, PAXIP1, CYP2D6, PDE6A, WIPF2, PSG1
